GO term: ammonia assimilation cycle
Species: Saccharomyces cerevisiae S288C
Database: Gene Ontology annotations
Description: The pathway by which ammonia is processed and incorporated into a cell. In an energy-rich (glucose-containing), nitrogen-poor environment, glutamine synthetase and glutamate synthase form an ammonia assimilatory cycle, in which ammonia is incorporated into L-glutamate to form L-glutamine, which then combines with alpha-ketoglutarate to regenerate L-glutamate. This ATP-dependent cycle is essential for nitrogen-limited growth and for steady-state growth with some sources of nitrogen.
Identifier: GO:0019676
Synonyms: glutamate metabolic process via glutamine and ammonia; glutamate metabolism via glutamine and ammonia
Parent terms: is a glutamate metabolic process; is a L-glutamine metabolic process; is a nitrogen utilization
Aspect: biological process
Evidence codes: IBA biological aspect of ancestor; IEA electronic annotation; IEP expression pattern

Genes annotated directly (1):
- GLT1 (glutamate synthase (NADH)): involved in, IEP PMID:11356843; IBA; IEA
